positive regulation of fibroblast growth factor receptor signaling pathway
Canis lupus familiaris, Gene Ontology annotations

Any process that activates or increases the frequency, rate or extent of fibroblast growth factor receptor signaling pathway activity.

Identifier: GO:0045743
Synonyms: positive regulation of FGF receptor signaling pathway; positive regulation of FGF receptor signalling pathway; positive regulation of FGFR signaling pathway; up regulation of fibroblast growth factor receptor signaling pathway; up-regulation of fibroblast growth factor receptor signaling pathway; upregulation of fibroblast growth factor receptor signaling pathway
Parent terms: is a positive regulation of signal transduction; is a regulation of fibroblast growth factor receptor signaling pathway
Regulates: positively regulates fibroblast growth factor receptor signaling pathway
Aspect: biological process
Evidence codes: IBA biological aspect of ancestor; IEA electronic annotation; ISS sequence or structural similarity

Genes annotated directly (2):
- DSTYK (dual serine/threonine and tyrosine protein kinase): involved in, IBA; IEA; ISS
- PRKD2 (protein kinase D2): involved in, IEA
